Phenotype: increased susceptibility to Orthomyxoviridae infection induced morbidity/mortality
Species: Mus musculus
Database: Mouse Genome Informatics, Mammalian Phenotype annotations of single-gene genotypes
Description: increased likelihood that an organism will display the expected moribund state caused by an Orthomyxoviridae infection or from components of or toxins produced by a virus from this Family
Identifier: MP:0031046
Synonyms: decreased resistance to Orthomyxoviridae infection induced morbidity/mortality; increased sensitivity to Orthomyxoviridae infection induced morbidity/mortality
Parent terms: is a increased susceptibility to Orthomyxoviridae infection; is a increased susceptibility to Riboviria infection induced morbidity/mortality

Genes whose perturbation gives this phenotype (14):
- Ace2 (angiotensin converting enzyme 2): Ace2<tm1Pngr>/Ace2<tm1Pngr> PMID:24800825; Ace2<tm1Pngr>/Y PMID:24800825
- Bpifa1 (BPI fold containing family A, member 1): Bpifa1<tm1.2Jpst>/Bpifa1<tm1.2Jpst> PMID:28513596
- Hcfc2 (host cell factor C2): Hcfc2<fkls>/Hcfc2<fkls> PMID:28970238
- Ifitm3 (interferon induced transmembrane protein 3): Ifitm3<tm1Masu>/Ifitm3<tm1Masu> PMID:22446628
- Ifnar1 (interferon (alpha and beta) receptor 1): Ifnar1<tm1Agt>/Ifnar1<tm1Agt> PMID:26867177
- Il36g (interleukin 36G): Il36g<tm1Lex>/Il36g<tm1Lex> PMID:29848754
- Irf7 (interferon regulatory factor 7): Irf7<tm1Ttg>/Irf7<tm1Ttg> PMID:26329040
- Lst1 (leukocyte specific transcript 1): Lst1<tm1(KOMP)Vlcg>/Lst1<tm1(KOMP)Vlcg> PMID:26817701
- Ncr1 (natural cytotoxicity triggering receptor 1): Ncr1<tm1Oman>/Ncr1<tm1Oman> PMID:16565719
- Sertad3 (SERTA domain containing 3): Sertad3<em1Bcgen>/Sertad3<em1Bcgen> PMID:33147462
- Socs4 (suppressor of cytokine signaling 4): Socs4<m1Nch>/Socs4<m1Nch> PMID:24809749
- Trim35 (tripartite motif-containing 35): Trim35<em1Smoc>/Trim35<em1Smoc> PMID:32562145
- Ubl7 (ubiquitin-like 7 (bone marrow stromal cell-derived)): Ubl7<em1Fanm>/Ubl7<em1Fanm> PMID:36943869
- Zup1 (zinc finger containing ubiquitin peptidase 1): Zup1<em1Lisi>/Zup1<em1Lisi> PMID:38460305
